GDP-dissociation inhibitor activity
Candida dubliniensis CD36, Gene Ontology annotations

Prevents the dissociation of GDP from a GTPase, thereby preventing GTP from binding.

Identifier: GO:0005092
Synonyms: GDI
Parent terms: is a GTPase regulator activity
Child terms with annotated genes: Rho GDP-dissociation inhibitor activity (3)
Aspect: molecular function
Evidence codes: IEA electronic annotation

Genes annotated directly (2):
- GDI1 (Gdi1p): enables, IEA
- MRS6 (GTPase-activating protein): enables, IEA

Further genes annotated to more specific terms (3):
CD36_01680, CD36_13000, CD36_61600
